Relations of Homo sapiens GPR171 in curated interaction databases, through Pathway Commons

GPR171 interacts with DAZAP1 (IntAct/BioGRID) [PMID 30021884]; NME2P1 (BioGRID) [PMID 33961781].